XMD13-2
Homo sapiens, DSigDB

Evidence: kinase inhibitor profiling, LINCS panel

Targets (31):
- EPHB6 (EPH receptor B6): 1.4% of control activity at 10uM
- CDKL2 (cyclin dependent kinase like 2): 8.6% of control activity at 10uM
- RIPK1 (receptor interacting serine/threonine kinase 1): 0.1% of control activity at 10uM
- MAPK13 (mitogen-activated protein kinase 13): 5.0% of control activity at 10uM
- MAP3K19 (mitogen-activated protein kinase kinase kinase 19): 5.9% of control activity at 10uM
- ANKK1 (ankyrin repeat and kinase domain containing 1): 8.0% of control activity at 10uM
- CDK16 (cyclin dependent kinase 16): 5.0% of control activity at 10uM
- TAOK1 (TAO kinase 1): 4.5% of control activity at 10uM
- FLT3 (fms related receptor tyrosine kinase 3): 15.0% of control activity at 10uM
- STK16 (serine/threonine kinase 16): 3.0% of control activity at 10uM
- PLK4 (polo like kinase 4): 13.0% of control activity at 10uM
- SRPK3 (SRSF protein kinase 3): 10.0% of control activity at 10uM
- CDK3 (cyclin dependent kinase 3): 7.2% of control activity at 10uM
- MAP2K5 (mitogen-activated protein kinase kinase 5): 5.0% of control activity at 10uM
- ABL1 (ABL proto-oncogene 1, non-receptor tyrosine kinase): 13.0% of control activity at 10uM
- BMP2K (BMP2 inducible kinase): 3.7% of control activity at 10uM
- RIOK1 (RIO kinase 1): 10.0% of control activity at 10uM
- CDK2 (cyclin dependent kinase 2): 3.4% of control activity at 10uM
- KIT (KIT proto-oncogene, receptor tyrosine kinase): 4.8% of control activity at 10uM
- MAPK11 (mitogen-activated protein kinase 11): 2.6% of control activity at 10uM
- ULK3 (unc-51 like kinase 3): 13.0% of control activity at 10uM
- AAK1 (AP2 associated kinase 1): 10.0% of control activity at 10uM
- MAPK14 (mitogen-activated protein kinase 14): 2.0% of control activity at 10uM
- RIOK3 (RIO kinase 3): 6.8% of control activity at 10uM
- AURKC (aurora kinase C): 8.6% of control activity at 10uM
- PIP4K2B (phosphatidylinositol-5-phosphate 4-kinase type 2 beta): 5.6% of control activity at 10uM
- MYLK2 (myosin light chain kinase 2): 12.0% of control activity at 10uM
- PIP5K1C (phosphatidylinositol-4-phosphate 5-kinase type 1 gamma): 12.0% of control activity at 10uM
- CILK1 (ciliogenesis associated kinase 1): 13.0% of control activity at 10uM
- MAPK15 (mitogen-activated protein kinase 15): 2.9% of control activity at 10uM
- GRK4 (G protein-coupled receptor kinase 4): 14.0% of control activity at 10uM
